Compound: PD227215
Species: Homo sapiens
Database: Probes & Drugs

Targets (5):
- AMPC: biochemical pActivity 4.0
- SMN1 (survival of motor neuron 1, telomeric): biochemical pActivity 5.6
- RORC (RAR related orphan receptor C): biochemical pActivity 6.45
- TP53 (tumor protein p53): biochemical pActivity 4.9
- RECQL (RecQ like helicase): biochemical pActivity 5.15
